GO term: vacuole fission
Species: Candidozyma auris
Database: Gene Ontology annotations
Description: The division of a vacuole within a cell to form two or more separate vacuoles.
Identifier: GO:0140572
Parent terms: is a organelle fission
Aspect: biological process
Evidence codes: IEA electronic annotation

Genes annotated directly (1):
- B9J08_002414: acts upstream of or within, IEA
